thioredoxin peroxidase activity
Canis lupus familiaris, Gene Ontology annotations

Catalysis of the reaction: [thioredoxin]-dithiol + H2O2 = [thioredoxin]-disulfide + H2O.

Identifier: GO:0008379
Synonyms: thiol peroxidase activity; TPx activity; TrxPx activity
Parent terms: is a thioredoxin-dependent peroxiredoxin activity
Aspect: molecular function
Evidence codes: IBA biological aspect of ancestor; IEA electronic annotation

Genes annotated directly (3):
- A0A8I3NP28: enables, IEA
- A0A8I3PI24: enables, IEA; IBA
- PRDX5 (peroxiredoxin 5): enables, IEA; IBA

Genes annotated directly: enables, IBA; IEA (9):
- PRDX3 (peroxiredoxin 3)
- A0A8I3NHE7
- A0A8I3S5X5
- A0A8I3NJR8
- A0A8I3NXE5
- PRDX2 (peroxiredoxin 2)
- PRDX4 (peroxiredoxin 4)
- PRDX1 (peroxiredoxin 1)
- A0A8I3N0Y4
